# cytosolic ribosome (GO:0022626)

Organism: Homo sapiens
Source: miEAA, GO Annotations indirect mature

microRNAs (1016):
hsa-miR-3159, hsa-miR-92a-3p, hsa-miR-6515-3p, hsa-miR-221-5p, hsa-miR-4727-5p, hsa-miR-4493, hsa-miR-4759, hsa-miR-6885-3p, hsa-miR-4653-3p, hsa-miR-578, hsa-miR-7111-3p, hsa-miR-548x-3p, hsa-miR-6888-5p, hsa-miR-636, hsa-miR-186-5p, hsa-miR-7975, hsa-miR-367-3p, hsa-miR-4746-3p, hsa-miR-34b-5p, hsa-miR-6877-3p, hsa-miR-181c-5p, hsa-miR-93-3p, hsa-miR-191-5p, hsa-miR-4330, hsa-miR-24-3p,
hsa-miR-6769b-5p, hsa-miR-6846-5p, hsa-miR-219b-5p, hsa-miR-150-3p, hsa-miR-6824-3p, hsa-miR-421, hsa-miR-3667-5p, hsa-miR-367-5p, hsa-miR-383-3p, hsa-miR-3925-3p, hsa-miR-541-3p, hsa-miR-455-3p, hsa-miR-204-5p, hsa-miR-514b-5p, hsa-miR-1976, hsa-miR-5197-5p, hsa-miR-1237-5p, hsa-miR-4286, hsa-miR-589-3p, hsa-miR-27a-5p, hsa-miR-3912-3p, hsa-miR-3666, hsa-miR-27a-3p, hsa-miR-6813-3p, hsa-miR-6828-5p,
hsa-miR-500a-5p, hsa-miR-4642, hsa-miR-4794, hsa-miR-409-5p, hsa-miR-520c-5p, hsa-miR-3122, hsa-miR-764, hsa-miR-493-5p, hsa-miR-5697, hsa-miR-10a-5p, hsa-miR-92a-1-5p, hsa-miR-3928-3p, hsa-miR-3689d, hsa-miR-15b-5p, hsa-miR-6131, hsa-miR-769-3p, hsa-miR-3127-5p, hsa-miR-5189-5p, hsa-miR-6878-3p, hsa-miR-4748, hsa-miR-331-3p, hsa-miR-373-5p, hsa-miR-4293, hsa-miR-6872-3p, hsa-miR-593-3p,
hsa-miR-6889-3p, hsa-miR-5089-5p, hsa-miR-567, hsa-miR-6819-3p, hsa-miR-2114-5p, hsa-miR-4290, hsa-miR-659-5p, hsa-miR-8067, hsa-miR-4262, hsa-miR-642a-3p, hsa-miR-4520-2-3p, hsa-miR-4649-3p, hsa-miR-339-3p, hsa-miR-30b-3p, hsa-miR-4668-3p, hsa-miR-325, hsa-miR-4717-5p, hsa-miR-4797-5p, hsa-miR-2114-3p, hsa-miR-520e-3p, hsa-miR-6501-3p, hsa-miR-663a, hsa-miR-1827, hsa-miR-4682, hsa-miR-6851-3p,
hsa-miR-519a-5p, hsa-miR-153-3p, hsa-miR-203b-3p, hsa-miR-4769-5p, hsa-miR-3166, hsa-miR-6754-3p, hsa-miR-7974, hsa-miR-4784, hsa-miR-27b-3p, hsa-miR-4504, hsa-miR-29b-2-5p, hsa-miR-9500, hsa-miR-374c-5p, hsa-miR-18a-5p, hsa-miR-641, hsa-miR-6811-5p, hsa-miR-4755-3p, hsa-miR-619-5p, hsa-miR-3915, hsa-miR-484, hsa-miR-6764-3p, hsa-miR-519d-5p, hsa-miR-4274, hsa-miR-3180, hsa-miR-518e-5p,
hsa-miR-410-5p, hsa-miR-335-5p, hsa-miR-4711-5p, hsa-miR-8071, hsa-miR-648, hsa-miR-6764-5p, hsa-miR-502-5p, hsa-let-7e-5p, hsa-miR-4479, hsa-miR-3945, hsa-miR-767-5p, hsa-miR-4695-5p, hsa-miR-4701-5p, hsa-miR-214-5p, hsa-miR-5002-5p, hsa-miR-520g-3p, hsa-miR-1233-3p, hsa-miR-7155-5p, hsa-miR-3176, hsa-miR-585-3p, hsa-miR-5699-3p, hsa-miR-19a-5p, hsa-miR-6731-5p, hsa-miR-3649, hsa-miR-3613-3p,
hsa-miR-539-5p, hsa-miR-6811-3p, hsa-miR-3605-3p, hsa-miR-6779-5p, hsa-miR-3126-5p, hsa-miR-302c-3p, hsa-miR-382-5p, hsa-miR-4770, hsa-miR-1303, hsa-miR-7847-3p, hsa-miR-153-5p, hsa-miR-6730-5p, hsa-miR-6785-5p, hsa-miR-6763-3p, hsa-miR-6722-5p, hsa-miR-196a-5p, hsa-miR-374a-3p, hsa-miR-5009-3p, hsa-miR-6856-3p, hsa-miR-1277-5p, hsa-miR-766-5p, hsa-miR-6827-3p, hsa-miR-125a-3p, hsa-miR-7112-3p, hsa-miR-665,
hsa-miR-6837-3p, hsa-miR-1306-5p, hsa-miR-181b-5p, hsa-miR-873-3p, hsa-miR-210-5p, hsa-miR-6890-3p, hsa-miR-3689b-3p, hsa-miR-30b-5p, hsa-miR-562, hsa-miR-5787, hsa-miR-4777-5p, hsa-let-7g-5p, hsa-miR-3927-3p, hsa-miR-520c-3p, hsa-miR-498-5p, hsa-miR-3065-5p, hsa-let-7c-5p, hsa-miR-643, hsa-miR-218-1-3p, hsa-miR-939-3p, hsa-miR-6853-3p, hsa-miR-425-5p, hsa-miR-216b-3p, hsa-miR-193b-5p, hsa-miR-3200-3p,
hsa-miR-8070, hsa-miR-193b-3p, hsa-miR-6769a-5p, hsa-miR-1268b, hsa-miR-6828-3p, hsa-miR-302a-3p, hsa-miR-888-3p, hsa-miR-519c-3p, hsa-miR-7856-5p, hsa-miR-4301, hsa-miR-2682-5p, hsa-miR-302e, hsa-miR-6817-5p, hsa-miR-6868-5p, hsa-miR-6511a-5p, hsa-miR-371b-5p, hsa-miR-30d-5p, hsa-miR-1910-3p, hsa-miR-3190-5p, hsa-miR-624-5p, hsa-miR-4684-5p, hsa-miR-2681-5p, hsa-miR-1273h-5p, hsa-miR-3188, hsa-miR-5582-3p,
hsa-miR-99a-5p, hsa-miR-548e-3p, hsa-miR-6831-5p, hsa-miR-892b, hsa-miR-6818-3p, hsa-miR-4766-5p, hsa-miR-373-3p, hsa-miR-4757-5p, hsa-miR-1324, hsa-miR-4518, hsa-miR-5572, hsa-miR-4696, hsa-miR-6848-5p, hsa-miR-6837-5p, hsa-miR-658, hsa-miR-4501, hsa-miR-1180-3p, hsa-miR-3680-3p, hsa-miR-4747-5p, hsa-miR-140-3p, hsa-miR-363-3p, hsa-miR-6840-3p, hsa-miR-4722-3p, hsa-miR-545-3p, hsa-miR-3180-5p,
hsa-miR-4284, hsa-miR-4474-5p, hsa-miR-125b-2-3p, hsa-miR-6729-5p, hsa-miR-501-5p, hsa-miR-6499-3p, hsa-miR-3180-3p, hsa-miR-1248, hsa-miR-4526, hsa-miR-381-3p, hsa-miR-4520-3p, hsa-miR-6851-5p, hsa-miR-4295, hsa-miR-3622b-3p, hsa-miR-655-3p, hsa-miR-6081, hsa-miR-2276-3p, hsa-miR-4789-5p, hsa-miR-148a-3p, hsa-miR-106a-3p, hsa-miR-552-3p, hsa-miR-323b-5p, hsa-miR-6088, hsa-miR-511-5p, hsa-miR-6885-5p,
hsa-miR-409-3p, hsa-miR-3194-3p, hsa-miR-4635, hsa-miR-627-5p, hsa-miR-4666a-5p, hsa-miR-8081, hsa-miR-4435, hsa-miR-106b-5p, hsa-miR-506-3p, hsa-miR-218-5p, hsa-miR-29c-3p, hsa-miR-4476, hsa-miR-1908-3p, hsa-miR-34a-5p, hsa-miR-301a-3p, hsa-miR-5571-5p, hsa-miR-6776-5p, hsa-miR-22-5p, hsa-miR-361-5p, hsa-miR-361-3p, hsa-miR-3202, hsa-miR-590-3p, hsa-miR-7844-5p, hsa-miR-6891-5p, hsa-miR-324-3p,
hsa-miR-4638-5p, hsa-miR-6893-5p, hsa-miR-4324, hsa-miR-141-3p, hsa-miR-6736-3p, hsa-miR-1468-5p, hsa-miR-3622a-3p, hsa-miR-4685-5p, hsa-miR-485-5p, hsa-miR-3663-5p, hsa-miR-1285-3p, hsa-miR-6818-5p, hsa-miR-1915-5p, hsa-miR-3686, hsa-miR-98-3p, hsa-miR-502-3p, hsa-miR-6817-3p, hsa-miR-576-5p, hsa-miR-369-3p, hsa-miR-3689c, hsa-miR-527, hsa-miR-183-5p, hsa-miR-6752-3p, hsa-miR-3622b-5p, hsa-miR-580-3p,
hsa-miR-338-3p, hsa-miR-3117-3p, hsa-miR-412-3p, hsa-miR-1185-1-3p, hsa-miR-1228-3p, hsa-miR-609, hsa-miR-525-5p, hsa-miR-3135b, hsa-miR-892c-3p, hsa-miR-433-3p, hsa-miR-129-5p, hsa-miR-10b-3p, hsa-miR-548g-3p, hsa-miR-661, hsa-miR-548an, hsa-miR-34b-3p, hsa-miR-1225-3p, hsa-miR-6133, hsa-miR-1256, hsa-miR-6130, hsa-miR-3138, hsa-miR-6730-3p, hsa-miR-557, hsa-miR-592, hsa-miR-30e-5p,
hsa-miR-185-5p, hsa-miR-7159-5p, hsa-miR-6074, hsa-miR-4260, hsa-miR-548am-3p, hsa-miR-6787-3p, hsa-miR-296-3p, hsa-miR-3681-3p, hsa-miR-6894-3p, hsa-miR-6895-3p, hsa-miR-5011-5p, hsa-miR-7110-3p, hsa-miR-1206, hsa-miR-1296-5p, hsa-miR-1224-3p, hsa-miR-6860, hsa-miR-4679, hsa-miR-518a-5p, hsa-miR-1227-3p, hsa-miR-4317, hsa-miR-653-5p, hsa-miR-346, hsa-miR-4457, hsa-miR-208a-3p, hsa-miR-4421,
hsa-miR-6511b-5p, hsa-miR-510-3p, hsa-miR-3150b-3p, hsa-miR-221-3p, hsa-miR-26a-5p, hsa-miR-499a-5p, hsa-miR-122-3p, hsa-miR-3913-5p, hsa-miR-4318, hsa-miR-5582-5p, hsa-miR-4438, hsa-miR-520f-3p, hsa-miR-6879-5p, hsa-miR-4436b-5p, hsa-miR-4740-5p, hsa-miR-637, hsa-miR-494-3p, hsa-miR-940, hsa-miR-6504-3p, hsa-miR-4795-3p, hsa-miR-4650-5p, hsa-miR-130b-3p, hsa-miR-143-5p, hsa-miR-379-5p, hsa-miR-139-5p,
hsa-miR-372-3p, hsa-miR-328-3p, hsa-miR-297, hsa-miR-6830-3p, hsa-miR-1247-5p, hsa-miR-4708-5p, hsa-miR-3064-3p, hsa-miR-1266-5p, hsa-miR-6765-3p, hsa-miR-6512-3p, hsa-miR-501-3p, hsa-miR-520h, hsa-let-7a-2-3p, hsa-miR-3196, hsa-miR-4654, hsa-miR-5196-5p, hsa-miR-1229-3p, hsa-miR-1260b, hsa-miR-7-5p, hsa-miR-324-5p, hsa-miR-197-3p, hsa-miR-103a-3p, hsa-miR-4325, hsa-miR-6833-3p, hsa-miR-6864-3p,
hsa-miR-5580-3p, hsa-miR-7106-5p, hsa-miR-3173-3p, hsa-miR-494-5p, hsa-miR-4510, hsa-miR-4793-3p, hsa-miR-6127, hsa-miR-7843-5p, hsa-miR-4444, hsa-miR-548j-3p, hsa-let-7f-1-3p, hsa-miR-6810-3p, hsa-miR-6741-3p, hsa-miR-17-5p, hsa-miR-4774-5p, hsa-miR-548ah-5p, hsa-miR-208b-5p, hsa-miR-6836-3p, hsa-miR-99b-5p, hsa-miR-4659a-5p, hsa-miR-556-5p, hsa-miR-302a-5p, hsa-miR-519d-3p, hsa-miR-423-5p, hsa-miR-3074-3p,
hsa-miR-4771, hsa-let-7b-5p, hsa-miR-6760-3p, hsa-miR-5010-3p, hsa-miR-877-3p, hsa-miR-23b-3p, hsa-let-7a-3p, hsa-miR-6790-3p, hsa-miR-3618, hsa-miR-154-5p, hsa-miR-3615, hsa-miR-640, hsa-miR-6844, hsa-miR-3664-3p, hsa-miR-7113-5p, hsa-miR-30c-5p, hsa-miR-155-5p, hsa-let-7a-5p, hsa-miR-6747-3p, hsa-miR-4705, hsa-miR-3691-3p, hsa-miR-504-3p, hsa-miR-6787-5p, hsa-miR-3156-5p, hsa-miR-5693,
hsa-miR-1234-3p, hsa-miR-4710, hsa-miR-6500-3p, hsa-miR-450a-1-3p, hsa-miR-664a-5p, hsa-miR-6720-3p, hsa-miR-8055, hsa-miR-93-5p, hsa-miR-4300, hsa-miR-6857-3p, hsa-miR-4786-3p, hsa-miR-196a-3p, hsa-miR-15a-3p, hsa-miR-1227-5p, hsa-miR-4466, hsa-miR-513b-5p, hsa-miR-4465, hsa-miR-6499-5p, hsa-miR-378c, hsa-miR-329-5p, hsa-miR-30a-5p, hsa-miR-4766-3p, hsa-miR-6086, hsa-miR-520a-3p, hsa-miR-6726-5p,
hsa-miR-6806-5p, hsa-miR-6852-5p, hsa-miR-3116, hsa-miR-4763-3p, hsa-miR-3692-3p, hsa-miR-526b-3p, hsa-miR-4742-5p, hsa-miR-6816-5p, hsa-miR-520d-5p, hsa-miR-1233-5p, hsa-miR-6883-5p, hsa-miR-548ae-3p, hsa-miR-675-5p, hsa-miR-3658, hsa-miR-548at-5p, hsa-miR-518d-5p, hsa-miR-6735-5p, hsa-miR-548f-3p, hsa-miR-6716-5p, hsa-miR-4528, hsa-miR-4779, hsa-miR-449c-5p, hsa-miR-1237-3p, hsa-miR-142-3p, hsa-miR-5571-3p,
hsa-miR-330-5p, hsa-miR-3663-3p, hsa-miR-4668-5p, hsa-miR-3916, hsa-miR-4253, hsa-miR-211-3p, hsa-miR-490-3p, hsa-miR-454-3p, hsa-miR-208b-3p, hsa-miR-497-5p, hsa-miR-422a, hsa-miR-5088-3p, hsa-miR-503-5p, hsa-miR-1262, hsa-miR-548m, hsa-miR-493-3p, hsa-miR-4533, hsa-miR-122b-5p, hsa-miR-4661-3p, hsa-miR-5695, hsa-miR-6720-5p, hsa-miR-4708-3p, hsa-miR-488-3p, hsa-miR-4798-3p, hsa-miR-2278,
hsa-miR-30a-3p, hsa-let-7d-5p, hsa-miR-6791-3p, hsa-miR-4650-3p, hsa-miR-100-5p, hsa-miR-486-3p, hsa-miR-125b-5p, hsa-miR-302d-3p, hsa-miR-4451, hsa-miR-132-3p, hsa-miR-4312, hsa-miR-4433a-5p, hsa-miR-190a-3p, hsa-miR-3652, hsa-miR-382-3p, hsa-miR-499b-5p, hsa-miR-3674, hsa-miR-651-3p, hsa-miR-21-5p, hsa-miR-377-5p, hsa-miR-374a-5p, hsa-miR-769-5p, hsa-miR-450a-2-3p, hsa-miR-210-3p, hsa-miR-4529-5p,
hsa-miR-7154-3p, hsa-miR-219a-1-3p, hsa-miR-424-5p, hsa-miR-4454, hsa-miR-6760-5p, hsa-miR-4704-3p, hsa-miR-4649-5p, hsa-miR-323a-5p, hsa-miR-5704, hsa-miR-6882-3p, hsa-miR-1914-5p, hsa-miR-138-2-3p, hsa-miR-4787-3p, hsa-miR-6776-3p, hsa-miR-4329, hsa-miR-8064, hsa-miR-616-5p, hsa-miR-1257, hsa-miR-4279, hsa-miR-4487, hsa-miR-4786-5p, hsa-miR-452-5p, hsa-miR-6894-5p, hsa-miR-6126, hsa-miR-654-5p,
hsa-miR-8085, hsa-miR-744-3p, hsa-miR-4455, hsa-miR-149-3p, hsa-miR-3940-3p, hsa-miR-874-5p, hsa-miR-487a-3p, hsa-miR-523-5p, hsa-miR-483-3p, hsa-miR-3125, hsa-miR-3142, hsa-miR-371a-5p, hsa-miR-181d-5p, hsa-miR-519b-3p, hsa-miR-6508-5p, hsa-miR-6071, hsa-miR-5696, hsa-miR-33a-5p, hsa-miR-3169, hsa-miR-6821-3p, hsa-miR-4728-5p, hsa-miR-99b-3p, hsa-miR-6886-3p, hsa-miR-4695-3p, hsa-miR-671-5p,
hsa-miR-6789-3p, hsa-miR-127-5p, hsa-miR-6807-5p, hsa-miR-4433a-3p, hsa-miR-1304-3p, hsa-miR-451b, hsa-miR-4423-5p, hsa-miR-3617-5p, hsa-miR-3650, hsa-miR-937-5p, hsa-miR-92a-2-5p, hsa-miR-2116-5p, hsa-miR-455-5p, hsa-miR-4464, hsa-miR-548av-3p, hsa-miR-6845-3p, hsa-miR-505-3p, hsa-miR-4677-5p, hsa-miR-4722-5p, hsa-miR-6758-5p, hsa-miR-505-5p, hsa-miR-4537, hsa-miR-659-3p, hsa-miR-4505, hsa-miR-339-5p,
hsa-miR-29a-3p, hsa-miR-6736-5p, hsa-miR-496, hsa-miR-18a-3p, hsa-miR-7855-5p, hsa-miR-4524b-3p, hsa-miR-5588-3p, hsa-miR-320a-3p, hsa-miR-32-5p, hsa-miR-4316, hsa-miR-15a-5p, hsa-miR-1271-5p, hsa-miR-19b-1-5p, hsa-miR-4443, hsa-miR-6838-5p, hsa-miR-6865-3p, hsa-miR-301b-3p, hsa-miR-6506-5p, hsa-miR-6808-5p, hsa-miR-6880-5p, hsa-miR-340-5p, hsa-miR-548p, hsa-miR-4763-5p, hsa-miR-1224-5p, hsa-miR-195-3p,
hsa-miR-6834-5p, hsa-miR-542-3p, hsa-miR-6754-5p, hsa-miR-2467-3p, hsa-miR-6721-5p, hsa-miR-4736, hsa-miR-4486, hsa-miR-4687-3p, hsa-miR-920, hsa-miR-134-3p, hsa-miR-6778-5p, hsa-miR-676-3p, hsa-miR-6799-5p, hsa-miR-4729, hsa-miR-3934-5p, hsa-miR-612, hsa-miR-5692a, hsa-miR-25-5p, hsa-miR-411-5p, hsa-miR-128-3p, hsa-miR-558, hsa-miR-4659b-5p, hsa-miR-6769a-3p, hsa-miR-29b-3p, hsa-miR-143-3p,
hsa-miR-6871-5p, hsa-miR-342-3p, hsa-miR-941, hsa-miR-6849-3p, hsa-miR-6732-3p, hsa-miR-195-5p, hsa-miR-200a-3p, hsa-miR-6513-5p, hsa-miR-544b, hsa-miR-8073, hsa-miR-6727-3p, hsa-miR-3936, hsa-miR-1915-3p, hsa-miR-6856-5p, hsa-miR-8057, hsa-miR-4749-3p, hsa-miR-506-5p, hsa-miR-7977, hsa-miR-5591-5p, hsa-miR-1200, hsa-miR-519a-3p, hsa-miR-605-3p, hsa-miR-6780a-5p, hsa-miR-4468, hsa-miR-3689a-3p,
hsa-miR-4506, hsa-let-7f-2-3p, hsa-miR-182-3p, hsa-miR-876-5p, hsa-miR-4488, hsa-miR-3178, hsa-miR-518f-5p, hsa-miR-507, hsa-miR-1250-5p, hsa-miR-4691-3p, hsa-miR-1295b-3p, hsa-miR-519c-5p, hsa-miR-182-5p, hsa-miR-548s, hsa-miR-765, hsa-miR-10b-5p, hsa-miR-6514-3p, hsa-miR-124-3p, hsa-miR-335-3p, hsa-miR-6823-5p, hsa-miR-3156-3p, hsa-miR-3665, hsa-miR-3192-5p, hsa-miR-3160-3p, hsa-miR-196b-3p,
hsa-miR-6809-5p, hsa-miR-8485, hsa-miR-512-3p, hsa-miR-4711-3p, hsa-miR-6881-3p, hsa-miR-6780a-3p, hsa-miR-328-5p, hsa-miR-3660, hsa-miR-4477a, hsa-miR-6740-3p, hsa-miR-588, hsa-miR-5589-5p, hsa-miR-6858-3p, hsa-miR-4484, hsa-miR-6847-3p, hsa-miR-7151-3p, hsa-miR-4677-3p, hsa-miR-6876-5p, hsa-miR-892a, hsa-miR-3128, hsa-miR-3167, hsa-miR-504-5p, hsa-miR-25-3p, hsa-miR-3529-5p, hsa-miR-4430,
hsa-miR-4768-3p, hsa-miR-876-3p, hsa-miR-31-5p, hsa-miR-6778-3p, hsa-miR-8060, hsa-miR-6090, hsa-let-7g-3p, hsa-miR-7156-3p, hsa-miR-744-5p, hsa-miR-3152-3p, hsa-miR-520b-3p, hsa-miR-497-3p, hsa-miR-4257, hsa-miR-16-2-3p, hsa-miR-4714-3p, hsa-miR-495-5p, hsa-miR-4482-3p, hsa-miR-5702, hsa-miR-3675-3p, hsa-miR-23a-3p, hsa-miR-6784-5p, hsa-miR-6821-5p, hsa-miR-6719-3p, hsa-miR-4632-5p, hsa-miR-6771-3p,
hsa-miR-556-3p, hsa-miR-1285-5p, hsa-miR-330-3p, hsa-miR-4490, hsa-miR-1185-2-3p, hsa-miR-5681a, hsa-miR-892c-5p, hsa-miR-6827-5p, hsa-miR-548c-3p, hsa-miR-20b-5p, hsa-miR-3672, hsa-miR-20a-5p, hsa-miR-1908-5p, hsa-miR-5586-3p, hsa-miR-2116-3p, hsa-miR-4436b-3p, hsa-miR-4693-5p, hsa-miR-338-5p, hsa-miR-6134, hsa-miR-1260a, hsa-miR-193a-5p, hsa-miR-3157-5p, hsa-miR-4473, hsa-miR-145-3p, hsa-miR-149-5p,
hsa-miR-657, hsa-miR-6875-3p, hsa-miR-103a-2-5p, hsa-miR-4282, hsa-miR-5008-3p, hsa-miR-20a-3p, hsa-miR-20b-3p, hsa-miR-1268a, hsa-miR-4768-5p, hsa-miR-5003-3p, hsa-miR-378a-3p, hsa-miR-548aq-3p, hsa-miR-6516-5p, hsa-miR-372-5p, hsa-miR-7703, hsa-miR-4743-5p, hsa-miR-141-5p, hsa-miR-3609, hsa-miR-4697-5p, hsa-miR-22-3p, hsa-miR-766-3p, hsa-miR-6804-5p, hsa-let-7c-3p, hsa-miR-125a-5p, hsa-miR-1972,
hsa-miR-5047, hsa-miR-212-5p, hsa-miR-3960, hsa-miR-137-3p, hsa-miR-6715a-3p, hsa-miR-887-5p, hsa-miR-3182, hsa-miR-522-5p, hsa-miR-3163, hsa-miR-6805-3p, hsa-miR-4477b, hsa-miR-3616-3p, hsa-miR-4701-3p, hsa-miR-5691, hsa-miR-6823-3p, hsa-miR-188-3p, hsa-miR-17-3p, hsa-miR-222-3p, hsa-miR-8083, hsa-miR-4751, hsa-miR-3065-3p, hsa-miR-1297, hsa-miR-8072, hsa-miR-4698, hsa-miR-3170,
hsa-miR-19b-2-5p, hsa-miR-340-3p, hsa-miR-544a, hsa-miR-485-3p, hsa-miR-6129, hsa-miR-6892-3p, hsa-miR-6509-3p, hsa-miR-16-5p, hsa-miR-6858-5p, hsa-miR-92b-3p, hsa-miR-6772-5p, hsa-miR-378a-5p, hsa-miR-6743-3p, hsa-miR-6782-5p, hsa-miR-889-5p, hsa-miR-877-5p, hsa-miR-205-3p, hsa-miR-423-3p, hsa-miR-650, hsa-miR-6855-5p, hsa-miR-526a-5p, hsa-miR-5087, hsa-miR-1207-5p, hsa-miR-6875-5p, hsa-miR-150-5p,
hsa-miR-508-5p, hsa-miR-3187-3p, hsa-miR-515-5p, hsa-miR-7843-3p, hsa-miR-450b-5p, hsa-miR-520d-3p, hsa-miR-4646-3p, hsa-miR-4666a-3p, hsa-miR-302b-3p, hsa-miR-224-5p, hsa-miR-935, hsa-miR-520a-5p, hsa-miR-6862-5p, hsa-miR-4782-3p, hsa-miR-1283, hsa-miR-4270, hsa-miR-1301-3p, hsa-miR-548l, hsa-miR-548aw, hsa-miR-526b-5p, hsa-miR-30e-3p, hsa-miR-4802-5p, hsa-miR-6755-3p, hsa-miR-652-3p, hsa-miR-208a-5p,
hsa-miR-384, hsa-miR-6737-3p, hsa-miR-548az-3p, hsa-miR-6822-3p, hsa-miR-96-5p, hsa-miR-106a-5p, hsa-miR-4694-5p, hsa-miR-7160-5p, hsa-miR-3943, hsa-miR-7107-5p, hsa-miR-6884-5p, hsa-miR-760, hsa-miR-1226-3p, hsa-miR-3612, hsa-miR-193a-3p, hsa-miR-642b-3p, hsa-miR-548a-3p, hsa-miR-6738-3p, hsa-miR-6800-3p, hsa-miR-3187-5p, hsa-miR-6801-3p, hsa-miR-216a-3p, hsa-miR-3678-5p, hsa-miR-4485-5p, hsa-miR-300,
hsa-miR-4441, hsa-miR-6829-3p, hsa-miR-548aj-3p, hsa-miR-3677-5p, hsa-miR-3924, hsa-miR-4676-3p, hsa-miR-216a-5p, hsa-miR-181a-5p, hsa-miR-6717-5p, hsa-miR-4648, hsa-miR-6744-3p, hsa-miR-519e-5p, hsa-miR-4428, hsa-miR-3119, hsa-miR-615-3p, hsa-miR-4272, hsa-let-7b-3p, hsa-miR-548ar-3p, hsa-miR-3910, hsa-miR-5004-5p, hsa-miR-186-3p, hsa-miR-6882-5p, hsa-miR-519b-5p, hsa-miR-3973, hsa-miR-3200-5p,
hsa-miR-6501-5p, hsa-miR-4769-3p, hsa-miR-130b-5p, hsa-miR-106b-3p, hsa-miR-2681-3p, hsa-miR-33a-3p, hsa-miR-8069, hsa-miR-7150, hsa-miR-8068, hsa-miR-320b, hsa-miR-374b-5p, hsa-miR-4742-3p, hsa-miR-8076, hsa-miR-513c-5p, hsa-miR-1245b-5p, hsa-miR-4726-3p, hsa-miR-3614-5p, hsa-miR-7851-3p, hsa-miR-6768-3p, hsa-miR-2052, hsa-miR-3174, hsa-miR-1307-3p, hsa-miR-4731-5p, hsa-miR-4433b-5p, hsa-miR-7158-3p,
hsa-miR-7159-3p, hsa-miR-4252, hsa-miR-548ah-3p, hsa-miR-6873-3p, hsa-miR-122-5p, hsa-miR-130a-3p, hsa-miR-1278, hsa-miR-7157-3p, hsa-miR-4689, hsa-miR-524-5p, hsa-miR-107, hsa-miR-26b-5p, hsa-miR-6859-5p, hsa-miR-4680-5p, hsa-miR-6830-5p, hsa-miR-4756-3p
